# TMEM67

Organism: Homo sapiens
Source: Harmonizome dataset Pathway Commons Protein-Protein Interactions
Set type: interacting protein
Association: protein-protein associations from low-throughput or high-throughput protein-protein interaction data
Measurement: association by data aggregation

transmembrane protein 67. The protein encoded by this gene localizes to the primary cilium and to the plasma membrane. The gene functions in centriole migration to the apical membrane and formation of the primary cilium. Multiple transcript variants encoding different isoforms have been found for this gene. Defects in this gene are a cause of Meckel syndrome type 3 (MKS3) and Joubert syndrome type 6 (JBTS6). [provided by RefSeq, Nov 2008] (NCBI Entrez Gene Database, 91147)

Genes (4):
HSPA5 MKS1 SFTPC UBC

Link: http://www.ncbi.nlm.nih.gov/gene/91147
